postsynaptic membrane organization
Homo sapiens, Harmonizome dataset GO Biological Process Annotations 2015

The maintenance of membrane composition in a postsynaptic membrane, the specialized area of membrane facing the presynaptic membrane on the tip of the nerve ending and separated from it by a minute cleft (the synaptic cleft). (Gene Ontology, GO_0001941)

Link: http://amigo.geneontology.org/amigo/term/GO:0001941
Set type: biological process

Genes (8):
- CHRNB1 (cholinergic receptor nicotinic beta 1 subunit)
- GDNF (glial cell derived neurotrophic factor)
- NRXN2 (neurexin 2)
- NRXN1 (neurexin 1)
- NLGN1 (neuroligin 1)
- NLGN2 (neuroligin 2)
- NLGN3 (neuroligin 3)
- LRP4 (LDL receptor related protein 4)
